Organism: Homo sapiens
Source: Harmonizome dataset Pathway Commons Protein-Protein Interactions
Set type: interacting protein
Association: protein-protein associations from low-throughput or high-throughput protein-protein interaction data
Measurement: association by data aggregation

Genes (64):
ABL1, AHNAK, ANO5, ANXA1, AP1B1, AP2A1, AP2A2, AP2B1, AP2M1, AP2S1, APOB, ARMC8, ATP2A2, ATP2B4, ATP5F1A, BAIAP2, CANX, CDH1, COL17A1, CSTA, CTNNA1, CTNNA2, CTNNB1, CTNND1, DBR1,
EGFR, ERBB2, FYN, GRB2, GSTT1, H1-10, H2AC1, HLA-A, HNRNPH1, HSPA2, HSPA5, HSPA8, HSPA9, HSPB1, ITGB4, MET, NCK1, NELL1, NRF1, PHLDA1, PIK3R1, PTPRD, PTPRF, RBM25, RPL17,
RPS15, RPS26P11, SERAC1, SERPINB4, SFN, SFPQ, SGPL1, SLC3A2, SLC7A5, SPRR1A, SUSD1, UBC, XRN2, YTHDF1

Set: VPS13A
vacuolar protein sorting 13 homolog A (S. cerevisiae). The protein encoded by this gene may control steps in the cycling of proteins through the trans-Golgi network to endosomes, lysosomes and the plasma membrane. Mutations in this gene cause the autosomal recessive disorder, chorea-acanthocytosis. Alternative splicing of this gene results in multiple transcript variants. [provided by RefSeq, Jul 2008] (NCBI Entrez Gene Database, 23230)
Link: http://www.ncbi.nlm.nih.gov/gene/23230
